# Pulmonary Vascular Smooth Muscle Cells

Organism: Homo sapiens
Source: Enrichr library PanglaoDB Augmented 2021
Set type: marker genes of a cell type
Resource: https://panglaodb.se/

Genes (99):
MFAP4, C1S, MYLK, SVEP1, COL1A1, COL3A1, COL6A3, AQP1, CRYAB, COL4A1, LDB2, LMOD1, TEK, COL6A2, GNG11, ADAMTS12, LAMA4, SGCD, ADAMTS5, ZNF521, CNN1, POSTN, COL1A2, PDGFRA, HSPB6,
PCDH18, COL5A2, PRKG1, HTRA3, FAP, FBLN2, SSC5D, SERPING1, ADAM33, AEBP1, THY1, VSTM4, C1QTNF5, ADAMTS2, MMP2, NID2, PRRX1, PODN, ELN, CNRIP1, MXRA5, DAAM2, PCOLCE, CALD1, SPARC,
CCDC80, EFEMP2, DAB2, C1R, LAMA2, MEDAG, LUM, ACTA2, MRGPRF, ANGPT1, CPED1, ZCCHC24, EMILIN1, TNS1, FSTL1, PTN, FIBIN, CD248, FAT4, IGFBP7, ABCA8, CDH11, ITGA11, DDR2, BGN,
THBS2, GALNT15, COL5A1, COL15A1, PDGFRB, TAGLN, PAMR1, ISLR, HSPB2, ADGRA2, COL14A1, OLFML3, DCN, HSPB7, ADGRL4, CYBRD1, ADAMTSL1, ANGPTL2, DPT, MYL9, FMOD, MSRB3, FBN1, CXCL12
